congenital stationary night blindness 2A
Homo sapiens, Rat Genome Database disease ontology annotations

A congenital stationary night blindness that has material basis in mutation in the CACNA1F gene on chromosome Xp11.23.

Identifier: DOID:0110871
Synonyms: congenital stationary night blindness 2A, X-linked; congenital stationary night blindness, type 2; congenital stationary night blindness type 2A; CSNB2; CSNB2A; CSNB, incomplete, X-linked
Parent terms: is a congenital stationary night blindness; is a X-linked recessive disease
Evidence codes: IAGP association of genotype and phenotype; ISS sequence or structural similarity

Genes annotated directly (1):
- CACNA1F (calcium voltage-gated channel subunit alpha1 F): IAGP from ClinVar; IAGP from OMIM; IAGP from ClinVar PMID:10900517; 6 more
